Set: HP_ELEVATED_BRONCHOALVEOLAR_LAVAGE_FLUID_NEUTROPHIL_PROPORTION
Species: Homo sapiens
Database: MSigDB 2026.2.Hs, Human Phenotype Ontology
Description: Elevated bronchoalveolar lavage fluid neutrophil proportion. Usually, Neutrophils make up less than 3% of all cells found in the broncho-alveloar lavage fluid. In children, standard value of neutrophils is higher depending on their age (children under the age of 5 show a maximum value of 10%). This elevated cell proportion is a sign for acute and chronic infections (HP:0012387, HP:0006538) and can be associated to specific diseases. [https://orcid.org/0000-0002-0104-692X, ISBN:0412792702, PMID:10678650, PMID:3396403]
Exact source: HP:0032977

Members (7):
MUC5B, NKX2-1, SFTPA1, SFTPA2, SFTPC, TERC, TERT
